Breech Presentation
Homo sapiens, Rat Genome Database disease ontology annotations

A malpresentation of the FETUS at near term or during OBSTETRIC LABOR with the fetal cephalic pole in the fundus of the UTERUS. There are three types of breech: the complete breech with flexed hips and knees; the incomplete breech with one or both hips partially or fully extended; the frank breech with flexed hips and extended knees.

Identifier: DOID:9000052
Synonyms: Breech Fetal Presentation; Breech Labor Presentation; Complete Breech; Frank Breech Presentation; Incomplete Breech
Parent terms: is a Obstetric Labor Complications
Evidence codes: IAGP association of genotype and phenotype

Genes annotated directly (15):
- MBOAT7 (membrane bound acylglycerophosphatidylinositol O-acyltransferase MBOAT7): IAGP from ClinVar
- COL2A1 (collagen type II alpha 1 chain): IAGP from ClinVar PMID:25741868
- ASXL3 (ASXL transcriptional regulator 3): IAGP from ClinVar
- ANTXR2 (ANTXR cell adhesion molecule 2): IAGP from ClinVar PMID:12973667
- SCN2A (sodium voltage-gated channel alpha subunit 2): IAGP from ClinVar; IAGP from ClinVar PMID:23935176
- CIT (citron rho-interacting serine/threonine kinase): IAGP from ClinVar PMID:25741868
- FOXP1 (forkhead box P1): IAGP from ClinVar PMID:34109629
- NADK2 (NAD kinase 2, mitochondrial): IAGP from ClinVar PMID:25741868
- GNAS (GNAS complex locus): IAGP from ClinVar PMID:11600516
- CCDC88C (coiled-coil and HOOK domain protein 88C): IAGP from ClinVar PMID:18414213; IAGP from ClinVar PMID:25062847
- MED12 (mediator complex subunit 12): IAGP from ClinVar PMID:25741868
- CHAMP1 (chromosome alignment maintaining phosphoprotein 1): IAGP from ClinVar
- TRAPPC11 (trafficking protein particle complex subunit 11): IAGP from ClinVar PMID:25741868
- TBCK (TBC1 domain containing kinase): IAGP from ClinVar PMID:25741868
- HEXB (hexosaminidase subunit beta): IAGP from ClinVar PMID:25741868
